# Color Blindness, Red

Organism: Homo sapiens
Source: DisGeNET, all sources
Class: Disease or Syndrome

Score 0.3 or more (5):
CNGA3 GNAT2 PDE6H ATF6 CNGB3

Score 0.1 to 0.3 (1):
OPN1LW

Score below 0.1, mostly text-mined (3):
FLVCR2 TEX28 OPN1MW

UMLS: C0155015
